excitatory postsynaptic potential
Canis lupus familiaris, Gene Ontology annotations

A process that leads to a temporary increase in postsynaptic potential due to the flow of positively charged ions into the postsynaptic cell. The flow of ions that causes an EPSP is an excitatory postsynaptic current (EPSC) and makes it easier for the neuron to fire an action potential.

Identifier: GO:0060079
Synonyms: regulation of excitatory post-synaptic membrane potential
Parent terms: is a regulation of postsynaptic membrane potential; part of chemical synaptic transmission, postsynaptic
Child terms with annotated genes: evoked excitatory postsynaptic potential (1)
Aspect: biological process
Evidence codes: IBA biological aspect of ancestor; IEA electronic annotation

Genes annotated directly: involved in, IEA (32):
CHRNA1, CHRNA10, CHRNA2, CHRNA3, CHRNA4, CHRNA5, CHRNA6, CHRNA7, CHRNA9, CHRNB1, CHRNB2, CHRNB3, CHRNB4, CHRND, CHRNE, CHRNG, GLRA1, GLRA2, GLRA3, GLRA4, GLRB, GRIK2, LRRK2, NPAS4, P2RX1,
P2RX2, P2RX3, P2RX4, P2RX5, P2RX6, P2RX7, TRPV1

Genes annotated directly: involved in, IBA (4):
GRIN2B, GRIN2D, GRIN2C, GRIN2A

Further genes annotated to more specific terms (1):
- BEGAIN (brain enriched guanylate kinase associated)
